Organism: Mus musculus
Source: Alliance of Genome Resources curated wild-type expression
Aspect: anatomical structure

Genes expressed here (3):
- Cbln1 (cerebellin 1 precursor protein): (TS28, RNA in situ) PMID:16930405
- Cbln2 (cerebellin 2 precursor protein): (TS28, RNA in situ) PMID:16930405
- Med1 (mediator complex subunit 1): (TS28, RNA in situ) PMID:12270043

Structure: dorsal nucleus of lateral lemniscus
Identifier: EMAPA:38144
Parent terms: is a nucleus of lateral lemniscus
